Organism: Homo sapiens
Source: Enrichr library Jensen COMPARTMENTS
Set type: proteins located in a subcellular compartment
Resource: http://compartments.jensenlab.org/

Genes (51):
- ELANE (elastase, neutrophil expressed)
- SLC17A1 (solute carrier family 17 member 1)
- PRDM10 (PR/SET domain 10)
- TRPV4 (transient receptor potential cation channel subfamily V member 4)
- SCN1A (sodium voltage-gated channel alpha subunit 1)
- NKX6-2 (NK6 homeobox 2)
- ACACA (acetyl-CoA carboxylase alpha)
- KCNQ3 (potassium voltage-gated channel subfamily Q member 3)
- PHF12 (PHD finger protein 12)
- SLC34A1 (solute carrier family 34 member 1)
- PPP1R2 (protein phosphatase 1 regulatory inhibitor subunit 2)
- FKBP1B (FKBP prolyl isomerase 1B)
- SCN5A (sodium voltage-gated channel alpha subunit 5)
- SCN8A (sodium voltage-gated channel alpha subunit 8)
- PPP3CA (protein phosphatase 3 catalytic subunit alpha)
- ADD1 (adducin 1)
- ALDH3A1 (aldehyde dehydrogenase 3 family member A1)
- UROD (uroporphyrinogen decarboxylase)
- COLQ (collagen like tail subunit of asymmetric acetylcholinesterase)
- ANKRD11 (ankyrin repeat domain 11)
- TG (thyroglobulin)
- ELAVL3 (ELAV like RNA binding protein 3)
- PRKCA (protein kinase C alpha)
- KCNB1 (potassium voltage-gated channel subfamily B member 1)
- C6orf15 (chromosome 6 open reading frame 15)
- CSN3 (casein kappa)
- RBMS1 (RNA binding motif single stranded interacting protein 1)
- PITPNM1 (phosphatidylinositol transfer protein membrane associated 1)
- SNAI1 (snail family transcriptional repressor 1)
- SCN9A (sodium voltage-gated channel alpha subunit 9)
- LVRN (laeverin)
- CD1A (CD1a molecule)
- CHKA (choline kinase alpha)
- ALDH2 (aldehyde dehydrogenase 2 family member)
- NAV1 (neuron navigator 1)
- ANG (angiogenin)
- CTSH (cathepsin H)
- ADD2 (adducin 2)
- KCND3 (potassium voltage-gated channel subfamily D member 3)
- TRPC3 (transient receptor potential cation channel subfamily C member 3)
- XK (X-linked Kx blood group antigen, Kell and VPS13A binding protein)
- KCNA1 (potassium voltage-gated channel subfamily A member 1)
- PRAC1 (PRAC1 small nuclear protein)
- SLC17A3 (solute carrier family 17 member 3)
- KCNH2 (potassium voltage-gated channel subfamily H member 2)
- GPC3 (glypican 3)
- KCNA5 (potassium voltage-gated channel subfamily A member 5)
- NONO (non-POU domain containing octamer binding)
- SCN3A (sodium voltage-gated channel alpha subunit 3)
- SMUG1 (single-strand-selective monofunctional uracil-DNA glycosylase 1)
- KCND2 (potassium voltage-gated channel subfamily D member 2)

Gene set: INA complex
